Organism: Sus scrofa
Source: Gene Ontology annotations
Aspect: biological process
Evidence codes: IBA biological aspect of ancestor; IEA electronic annotation

Genes annotated directly (1):
- CNTF (ciliary neurotrophic factor): involved in, IBA

Genes annotated directly: involved in, IEA (8):
AGER, APP, C1QA, C5AR1, IFNG, PSEN1, TNFRSF1A, TREM2

GO term: astrocyte activation
A change in morphology and behavior of an astrocyte resulting from exposure to a cytokine, chemokine, cellular ligand, or soluble factor.
Identifier: GO:0048143
Parent terms: is a glial cell activation; part of astrocyte development
Child terms with annotated genes: astrocyte activation involved in immune response (2)
